Organism: Homo sapiens
Source: Enrichr library lncHUB lncRNA Co-Expression
Set type: genes whose expression correlates most with the named gene across public RNA-seq samples
Resource: https://amp.pharm.mssm.edu/lnchub/

Genes (100):
ADA, ARRDC4, BEND5, BRD1, C1QTNF12, C22orf31, CBFA2T3, CCDC144NL, CCDC27, CCDC3, CCDC8, CD1A, CD1B, CD1E, CD8B, CEP43, CERS5, CHRM4, CNTN4, DIPK2A, EYA1, EYA4, FAM124A, FAM240C, FBN3,
FCRLA, FOXC1, FOXN1, FOXR1, GAS6, GP1BB, GPC4, GREP1, H2BW2, HIC1, HOXA2, ISYNA1, IZUMO1R, KATNAL2, KIF25, KREMEN2, LCK, LEF1, LRRC28, LRRC47, LTBP3, MEIG1, MTRFR, MYLK2, NBPF20,
NFKB1, NKX2-4, NTF4, NYNRIN, OR1G1, OTOP1, PAX1, PAX9, PBX2, PCSK6, PHEX, PLTP, PNMA8A, PNMA8B, PPP1R1C, PPP2R3B, PRSS16, RAG1, RAG2, RBM46, RPS6KA2, SARM1, SCN4B, SEPTIN5, SFT2D1,
SH3RF3, SH3TC1, SIX1, SLC46A1, SLC46A2, SLCO5A1, SMARCD1, SMIM1, STOX1, SYCE1, TBATA, TBCD, TBX1, TCF24, TCF7, TFDP3, TMEM275, TP73, TSC2, TTC23, VWCE, ZAP70, ZNF534, ZNF606, ZSCAN4

Gene set: KIF25-AS1
